normal cellular response to heat shock
Schizosaccharomyces pombe, PomBase single-locus phenotype annotations

A cellular response phenotype observed in the vegetative growth phase of the life cycle in which the cellular response to heat shock is normal (i.e. indistinguishable from wild type). Heat shock is a form of heat stress in which cells are briefly exposed to a very high temperature.

Identifier: FYPO:0001091
Synonyms: normal cellular response to heat shock during vegetative growth
Parent terms: is a normal cellular response to stress during vegetative growth

Genes whose perturbation gives this phenotype (3):
- clg1 (cyclin Clg1): clg1delta (deletion, cell growth assay) PMID:23874875
- ntp1 (alpha,alpha-trehalase Ntp1): ntp1delta (deletion, cell growth assay) PMID:9495778
- pef1 (cyclin-dependent protein kinase Pho85/PhoA-like Pef1): pef1delta (deletion, cell growth assay) PMID:23874875
